TAMALIN (Homo sapiens): relations recorded in curated interaction databases

TAMALIN interacts with ACE2 (IntAct/BioGRID) [PMID 34835087, 888800000366]; CYTH2 (HPRD) [PMID 11850456]; CYTH3 (HPRD) [PMID 10828067]; DLG4 (HPRD) [PMID 12586822]; DOCK1 (BioGRID) [PMID 20016009, 23441967]; FYN (BioGRID) [PMID 15173175]; GABBR2 (HPRD) [PMID 11850456]; GRM1 (BioGRID/HPRD) [PMID 11850456, 15173175]; GRM2 (HPRD) [PMID 11850456]; GRM3 (HPRD) [PMID 11850456]; GRM5 (BioGRID/HPRD) [PMID 11850456, 30214040]; NUDCD2 (BioGRID) [PMID 32665550]; PSD (BioGRID) [PMID 22569042]; PSMD14 (BioGRID) [PMID 30745168]; PTPN11 (BioGRID) [PMID 15173175]; RPS6KA1 (BioGRID) [PMID 30726710]; SRC (BioGRID) [PMID 15173175]; SYK (BioGRID) [PMID 15173175].
TAMALIN is in a complex with CYTH3 (CORUM) [PMID 10828067].